Organism: Homo sapiens
Source: Harmonizome dataset COMPARTMENTS Text-mining Protein Localization Evidence Scores 2025
Set type: cellular component
Association: protein-cellular component associations from automated text-mining of biomedical literature
Measurement: association by text-mining

Genes (682):
SH2D3C, NEFH, PRG2, NEFL, GFAP, NEFM, PXDNL, PXDN, NGF, METAP2, BDNF, TH, TAC1, RBFOX3, APP, CALB2, CALB1, TARDBP, PVALB, AIF1, NPY, SLC18A3, INA, SLC17A7, SLC17A6,
SST, GALP, SYP, CA4, SNCA, SLC32A1, FBF1, NTF3, TAC3, UCHL1, OXT, GNRH1, GAD1, PRNP, CD300C, SOD1, MAPT, SYN1, KISS1, PENK, GAP43, POMC, NTRK2, GDNF, ENO2,
SLC18A2, OLIG2, CASP3, NANOS1, DBH, LLGL1, FOS, GAD2, FUS, PDYN, CPAMD8, S100B, ACHE, NES, CTSD, HCRT, CRH, SLC6A3, POTEF, OPRM1, TAAR1, PTPRS, FMR1, NGFR, MAG,
INS, GAPDH, AKT1, HNRNPA2B1, NCAM1, IGF1, IL1B, PSEN1, NHLRC1, NPPC, CDK5, SLC1A2, IL6, TUBB3, TNF, EPM2AIP1, KISS1R, TACR2, NTS, MOG, SYN3, DNAH8, ELAVL3, GLUL, CREB1,
PPP1R1B, RIPK2, NAGK, TXNL4B, OPN3, DES, SYN2, BACE1, APOE, CNTF, SLC6A5, RELN, ESR2, OR2S2, MYCBP2, ESR1, SLC1A3, DNTT, JUN, MAP1B, UCMA, VAMP2, NCAN, PMCH, SNAP25,
GHRH, CYCS, SCN10A, TACR1, AGRP, BCL2, PTH2, GSK3B, MAOB, GRIN2B, PCDHGA4, CX3CR1, RHOD, SLC6A1, TACR3, BCAN, ST6GALNAC2, PCDHGC5, WLS, SDF4, MTOR, CHMP2B, NTRK1, CARTPT, NTF4,
SQSTM1, TTC12, SEMA3A, RAB5A, CALM3, DDC, HTR1A, CPNE1, PRDM8, CD68, TRH, BCHE, SV2A, CALML6, CALML4, EFR3A, CALML5, CALML3, GRIN2A, JAKMIP1, SLC17A8, GJC2, GALR2, ATF3, DST,
GRM1, OPN4, SLC6A2, RCVRN, NINJ1, DAGLA, PIK3CA, PIK3CB, CLSTN1, PIK3CG, INPP1, DISC1, LAMP1, KIAA0753, CHRM1, IL10, GRID2, PRKN, SPTBN2, HSPB3, MAOA, EGF, PHF1, GNAZ, FXR2,
TP53, GPRIN1, PCP2, RHOA, VAMP1, RTTN, NEUROG3, TGFB1, ITPR1, NINJ2, ADCYAP1, GALC, CX3CL1, GJC3, SLC6A11, MAPK3, SHC4, DCX, HTR3A, LIF, NMNAT2, PCNA, DCTN1, LAMP2, CALR,
KCNS1, DNAJC5, PRKACG, CIMIP2C, HSPB1, CHRM2, PRKCA, VAPB, FXR1, CCL2, TREM2, PRKACB, OLIG1, SLC1A6, HNRNPDL, HCRTR1, GHRL, GNRHR, GABRQ, SYNCRIP, HNRNPK, S100G, MFN2, SHH, CEND1,
TRPV1, KIF5A, SLC30A3, APBA2, SCN9A, NPFF, STAT3, SLC18A1, NOSIP, CENPV, LEP, APBA3, GLRA1, SLC5A7, DRD2, SARM1, RBL1, GRN, NLRP3, GABRD, SNCB, AVPR1B, MYO7A, SIGLEC11, SLC12A2,
PLP1, GPX3, NME3, PRKCG, PDGFRA, NTRK3, ANKRD23, TCP11L1, STMN2, ZNF334, QKI, MECP2, NRTN, RAB3GAP1, ITPR3, THY1, CNTNAP2, SLC22A2, OPN1SW, HSPB2, SLC1A1, GALR1, P2RX6, GP5, PARK7,
MRPL40, UBQLN2, IL1A, SOX10, CNIH2, ATP7B, PRX, ITGAM, SOX2, LYPD1, MCOLN1, HSPA4, KIF5C, SHANK1, SLC2A3, SLC1A7, EPX, PRL, MMP12, GUCA1B, TMEM119, CLPB, HNRNPC, CAMK2A, RHOQ,
PAX6, IFNG, STMN1, ATP1A3, PABPC1, RBPMS, NTSR1, PDE6C, ARTN, NID2, MYO5A, DPYSL2, LRRC70, CPLX1, IFT74, GBA1, DYRK1A, GRIA1, S100A6, MYH14, ELAVL4, GSR, TUBB2B, APBA1, CNIH4,
RYR3, ANKK1, NPTXR, PPL, NID1, OXCT2, PTPRC, NOC3L, CKAP5, RAP2B, GRIK1, NT5C, PINK1, SLC6A13, GPATCH11, ANK3, PCDHA4, OPTN, ATG4D, GPX6, GPX5, GPX8, GNRH2, SLC16A2, BCAS1,
GPX7, CACNA1B, GNPDA1, DCAF17, DDX18, BAX, ARRB2, NFKB1, GPX2, PLXNB3, ACAN, FXN, RPAP3, PTGR1, CXCR4, VCAN, LRRK2, PCDHGB4, PSMF1, PRLH, AWAT2, CNGB1, XAGE1A, VCX3B, CACNA1D,
MMEL1, HAS3, AIPL1, CHL1, HKDC1, SLC17A2, HOOK3, CACNA1E, ARF3, TRIM13, PCDHGA7, CLCN6, GLB1, GJB1, SPTBN4, NRXN1, NPC1, ATP13A2, GRIK4, GRID1, SLC4A8, P2RY6, DNM1L, COPS6, SV2B,
PTPN3, VIM, LGI2, APLP1, SRC, DCN, NMNAT1, LAGE3, SH3GL2, TULP1, SLC2A8, TTR, ADORA2A, PLXNB2, VCP, RSPH10B, RYR2, PIK3C3, CD4, POU6F1, SLC6A17, LOX, RASGRF1, SOX30, KLC1,
ACBD5, NEO1, SLC12A5, NR3C1, FGF13, H3C7, GNAQ, CANX, H3-3B, CA2, BCL2L1, SCN8A, CD8A, EIF4E, SERGEF, DNM1, GRIA2, PCNT, HTR2B, GNL3, FBXO11, PTGER3, REST, PCDHGB1, PPAN-P2RY11,
CP, PTGS2, CTNNB1, H3-7, H3-5, H3C13, ANK1, H3-4, DLK1, AVPR2, GRM5, THOP1, TNFRSF1A, CAPN2, HDAC6, ARL5B, PCSK2, SLC25A12, MGP, PNPLA6, PROC, KIF21A, SOCS3, CD44, TAC4,
NLGN3, SLC2A12, HTR2A, PDE6B, HAPLN4, RAPGEF4, TRPC1, ATXN10, DCAF12L1, CFAP36, YWHAQ, TRHDE, SRSF1, STMN4, KCNB1, GCG, VIPR1, UBN1, MBNL1, RFX8, PPP1R35, SLC39A14, TRPV4, ADCY5, SP9,
BASP1, SLC6A4, ATXN1, UBAP1, EIF2AK3, KIF1A, RPS6KA3, KIF22, SIRT2, COCH, KCNA2, ACE2, SERPINA6, KCNC4, S100A9, ADRA2A, TYR, SLC2A4, TBC1D13, DRD1, TRPA1, KCNV2, PCDHGB2, BAIAP3, SCN11A,
GALR3, STK39, METAP1, VCX2, GABRB3, TOMM20, SCFD1, CCR5, SAFB, NPB, PFN1, GRIK3, GJA1, CCR2, LONP1, LOXHD1, ADRA1D, LGMN, TMEM252, CHRNA6, TAAR5, CACNA1G, MAPK8, CTNND2, RPS6KA1,
MARCKS, CAMTA2, HSPA1B, GABBR2, NEUROG2, KCNJ10, GPER1, P2RY12, EFNA5, POU3F3, BDKRB1, CACNA1H, ATP4A, SLC2A5, IL4, SGPL1, ATP12A, ATAT1, GABRR3, XBP1, TBC1D17, CNGA3, ALS2, TLR4, VAMP4,
MOSMO, PSMD1, ALDH1L1, CXCR3, CPLX2, YIF1A, CASP2, MAPK1, IL17F, TPT1, CLDN11, CPLX3, CLN6, CLRN2, HAPLN1, RET, GABRA5, FASTKD4, CACFD1, SNTA1, GFRA1, PTPRF, ASPNAT, PDIA6, NPC2,
GRM3, COL23A1, PTEN, MMP9, ZFYVE28, PSMD12, NPVF, MPZL1, HOMER2, INSR, DPYSL3, ERVW-1, KCND2, GRM2, SNAPIN, APBB1, ANG, FN1, ACOT12, CLDN20, PEX19, ZNF664, PSEN2, KCNC3, NRXN2,
S100A1, BECN1, SOD2, MAP1LC3B, ZFYVE9, CCL3, RYR1, FGF17, CCL3L1, CXCL13, RTN4R, KCNH2, CLN5, NFASC, CRTC1, CYBB, OTOS, FGF5, GABRG2, ARPC5, GLG1, IDE, KLC3, SAR1B, NRCAM,
SLC16A4, CNTN2, TBR1, KLK6, CRMP1, PLAT, TCF20

Set: Perikaryon
The portion of the cell soma (cell body) that excludes the nucleus. (Gene Ontology, GO_0043204)
Link: http://amigo.geneontology.org/amigo/term/GO:0043204
